GO term: UDP-xylosyltransferase activity
Species: Canis lupus familiaris
Database: Gene Ontology annotations
Description: Catalysis of the transfer of a xylosyl group from UDP-xylose to an acceptor molecule.
Identifier: GO:0035252
Parent terms: is a UDP-glycosyltransferase activity; is a xylosyltransferase activity
Child terms with annotated genes: protein xylosyltransferase activity (2); ribitol beta-1,4-xylosyltransferase activity (1); xylosyl alpha-1,3-xylosyltransferase activity (1); UDP-D-xylose:beta-D-glucoside alpha-1,3-D-xylosyltransferase activity (2)
Aspect: molecular function
Evidence codes: IBA biological aspect of ancestor; IEA electronic annotation

Genes annotated directly (6):
- GXYLT1 (glucoside xylosyltransferase 1): enables, IBA; IEA
- GXYLT2 (glucoside xylosyltransferase 2): enables, IBA; IEA
- POGLUT1 (protein O-glucosyltransferase 1): enables, IBA; IEA
- POGLUT2 (protein O-glucosyltransferase 2): enables, IEA
- POGLUT3 (protein O-glucosyltransferase 3): enables, IEA
- XXYLT1 (xyloside xylosyltransferase 1): enables, IEA

Further genes annotated to more specific terms (3):
XYLT2, RXYLT1, XYLT1
